# LY404187

Organism: Homo sapiens
Source: DGIdb

Targets (4):
- GRIA1 (glutamate ionotropic receptor AMPA type subunit 1): modulator; GuideToPharmacology
- GRIA2 (glutamate ionotropic receptor AMPA type subunit 2): modulator; GuideToPharmacology
- GRIA3 (glutamate ionotropic receptor AMPA type subunit 3): modulator; GuideToPharmacology
- GRIA4 (glutamate ionotropic receptor AMPA type subunit 4): modulator; GuideToPharmacology
